Organism: Caenorhabditis elegans
Source: WormBase anatomy annotations

Genes expressed here (6):
- elt-6 (Transcription factor elt-6): WBPaper00040986; WBPaper00004833
- hcp-3 (Histone H3-like centromeric protein hcp-3): uncertain, WBPaper00005281
- egl-18 (Putative transcription factor egl-18): WBPaper00004833
- ceh-10 (Homeobox protein ceh-10): WBPaper00040315 | enriched, WBPaper00061340
- nhr-2 (Nuclear hormone receptor family member nhr-2): uncertain, WBPaper00002779
- F21D5.9 (C2H2-type domain-containing protein): WBPaper00040986 | enriched, WBPaper00061340

Genes expressed here: WBPaper00040986 (7):
attf-4 ceh-21 ceh-41 eor-1 lin-26 rbm-26 zip-8

Genes expressed here: enriched, WBPaper00061340 (296):
ben-1, mzt-1, kle-2, T21C12.8, tcab-1, nssp-1, ins-11, fbxb-75, C23H5.11, ace-4, nhr-176, hrpa-1, ctf-18, C16B8.4, Y42H9AR.2, C06E1.1, F40G9.15, fld-1, cutl-18, unc-61, nse-1, Y82E9BR.17, lem-3, Y45G5AM.7, hil-2,
C05C12.1, F13E9.11, fzy-1, ani-1, D2024.1, F45G2.7, C08F1.6, F53C11.5, C24H12.2, marc-4, asd-1, F13H10.3, pcm-1, sss-1, gon-4, C09G1.3, ins-12, rfs-1, sas-5, psf-3, thk-1, F21C3.7, mcm-2, lelo-3, spe-9,
her-1, aexr-1, R07D5.2, gpa-10, cank-26, H23L24.1, C50F4.6, sto-1, ska-1, rcat-1, Y46G5A.18, znf-236, twk-29, mdt-17, F56A8.3, Y17G9B.2, mau-2, hil-3, pals-22, hmg-1.1, clec-266, Y53F4B.43, exo-3, C12D8.21, bub-1,
lag-2, F23B12.4, Y47G6A.31, W10D9.1, nuc-1, F26F4.6, Y38E10A.28, fbxb-54, rnr-1, rfc-2, F41D3.6, prp-19, Y75B8A.18, Y51H4A.1, hsp-16.41, egg-5, fbxb-87, knl-2, asp-4, R10E4.11, aspm-1, pup-2, F57F5.3, fbxb-50, nssp-86,
Y82E9BR.1, kqt-1, san-1, cec-2, pigk-1, fbxb-117, F45E12.6, hsp-16.2, F20H11.4, T25E12.6, ace-3, F55C9.15, zen-4, F56A8.4, F08C6.5, npp-26, F07E5.12, F41D3.11, acbp-8, C46C11.4, fbxb-66, chk-1, apr-1, Y37E11AL.3, ins-5,
C41D11.9, swsn-1, cdh-9, Y71G12B.35, ztf-6, rev-3, scrm-5, mdss-1, pif-1, cyb-3, pals-25, F52B5.7, Y39A1A.16, lnp-1, col-99, Y17D7C.6, rmh-2, T04D1.2, sfxn-2, Y40A1A.3, ten-1, lsy-22, afd-1, C43D7.8, smc-5,
F49B2.7, cyb-1, EEED8.15, lig-1, T10E9.14, lim-7, C08F1.10, kmo-2, rab-11.2, kel-20, Y94H6A.3, ferl-1, fbxc-29, spig-12, bmk-1, Y43B11AL.1, Y45G5AM.5, piki-1, kvs-2, dpsm-1, T27A1.2, npr-3, Y71G12B.18, T28B8.1, F53G2.2,
ceh-44, cyh-1, Y16B4A.2, Y51A2A.16, acdh-2, Y111B2A.12, ceh-51, gmn-1, Y71F9AL.6, cya-1, fbxb-78, wrm-1, cdc-7, flh-3, jmjd-3.2, tmed-13, Y11D7A.19, pbo-4, hmg-11, C40A11.6, fbxb-37, C40A11.4, set-22, R151.8, nrps-1,
cdc-25.2, rod-1, cpsf-2, R04A9.7, F53A2.3, fbxb-77, argk-1, atz-1, zag-1, igcm-4, ngn-1, C17C3.5, srw-140, Y46G5A.8, ced-3, E01G4.5, K12H6.7, gtl-1, ces-1, riok-3, shw-1, tsp-21, F40G9.6, C55B7.11, cdk-1,
clc-9, Y54F10BM.9, gem-4, gfi-3, rnf-145, C46G7.5, fbxc-22, F32D1.7, him-10, fbxb-74, F15A4.2, skr-19, swsn-2.2, F56C4.1, T22A3.12, sem-5, his-32, col-114, hcp-4, R04A9.9, arid-1, ceh-32, mcm-7, Y87G2A.25, lido-7,
Y71F9AL.7, Y17G9B.11, top-2, W04A8.1, sdz-5, cav-1, F14B6.4, F54E7.9, C03D6.9, acs-25, taf-11.3, C05G5.5, his-24, Y57G11C.51, exl-1, bath-19, tsp-9, pes-8, hpo-11, mcm-4, taf-5, brd-1, ric-8, gmd-2, C24H12.1,
K05F6.12, cutl-29, tbx-43, mix-1, D1086.3, fbxb-98, C11H1.5, skr-21, smc-3, F10E7.1, R07E3.7, fbxb-100, cutl-20, sex-1, Y40A1A.2, acs-4, swsn-9, polq-1, crim-1, skpo-1, sorb-1

Structure: ABalapppaa
embryonic cell
Identifier: WBbt:0006703
Parent terms: is a embryonic cell
